Organism: Saccharomyces cerevisiae S288C
Source: Alliance of Genome Resources disease annotations
Evidence codes: IEA electronic annotation

Associated genes (5):
- ALD2 (aldehyde dehydrogenase (NAD(+)) ALD2): implicated via orthology, IEA based on ALDH1A3 (Hsa)
- ALD3 (aldehyde dehydrogenase (NAD(+)) ALD3): implicated via orthology, IEA based on ALDH1A3 (Hsa)
- ALD4 (aldehyde dehydrogenase (NADP(+)) ALD4): implicated via orthology, IEA based on ALDH1A3 (Hsa)
- ALD5 (aldehyde dehydrogenase (NAD(P)(+)) ALD5): implicated via orthology, IEA based on ALDH1A3 (Hsa)
- ALD6 (aldehyde dehydrogenase (NADP(+)) ALD6): implicated via orthology, IEA based on ALDH1A3 (Hsa)

Disease: isolated microphthalmia 8
An isolated microphthalmia characterized by bilateral severe microphthalmia autosomal recessive inheritance of that has material basis in homozygous mutation in the ALDH1A3 gene on chromosome 15q26.
Identifier: DOID:0060841
Synonyms: ALDH1A3-related condition; MCOP8
Parent terms: is a autosomal recessive disease; is a isolated microphthalmia
